# TRAPPI protein complex

Organism: Candida albicans SC5314
Source: Gene Ontology annotations
Aspect: cellular component
Evidence codes: IBA biological aspect of ancestor

A complex that tethers COPII vesicles at ER-Golgi intermediate compartment. Its role in this part of the vesicular transport may start at the ER exit sites. Binds to a component of the COPII coat. In yeast it includes the following subunits: Bet3 (as homodimer), Bet5, Trs20, Trs23, Trs31, Trs33 which are regarded as the core subunits of all TRAPP complexes in yeast.

Genes annotated directly (1):
- CAALFM_CR10390WA (TRAPP subunit): part of, IBA

Identifier: GO:1990070
Synonyms: TRAPP core complex
Parent terms: is a TRAPP complex; part of endoplasmic reticulum-Golgi intermediate compartment
